Gene list: abnormal circulating interferon-gamma level
Species: Mus musculus (genes given as human orthologs)
Database: Harmonizome dataset MPO Gene-Phenotype Associations
Description: anomaly in the amount in the blood of the major interferon produced by mitogenically or antigenically stimulated lymphocytes that is involved in immunoregulation (Mammalian Phenotype Ontology, MP_0008551)
Link: http://www.informatics.jax.org/searches/Phat.cgi?id=MP:0008551
Set type: phenotype
Association: gene-phenotype associations from phenotyping studies of knockout mice
Measurement: association by various assays depending on phenotype

Genes (61):
CCL13, TP53, IL4R, DHX58, LGALS3BP, IL12B, MST1R, LYN, NOD2, IL2, GNAI2, IL27RA, PTPN6, RAB27A, CD44, STAT1, MUC5AC, GPR183, SAMSN1, PCSK1, IRF1, MAVS, IFNGR1, ATF2, IL12A,
MAP3K14, RIOX2, ICOS, PILRB, TRPM2, SOCS1, MTA2, CAV1, MMP9, IL18, NFIL3, CXCL16, IRAK4, IL12RB1, RHBDD3, IL10RA, GIMAP1-GIMAP5, CD19, LTA, VAV1, PRF1, SOCS2, USP18, FLT3, STX11,
SIRT3, RAMP1, CD28, CCR1, STAT4, DUSP1, TNFRSF10A, TNF, FOXP3, IL10, TICAM1
